Organism: Sus scrofa
Source: Gene Ontology annotations
Aspect: biological process
Evidence codes: IEA electronic annotation

Genes annotated directly (1):
- USP7 (ubiquitin specific peptidase 7): involved in, IEA

GO term: symbiont-mediated disruption of host cell PML body
The process in which an organism effects a change that impairs the structure or function of the host PML body. A PML body is a nuclear body that reacts against SP100 auto-antibodies (PML = promyelocytic leukemia). The host is defined as the larger of the organisms involved in a symbiotic interaction.
Identifier: GO:0075342
Synonyms: catabolism by symbiont of host cell PML body; degradation by symbiont of host cell PML body; disassembly by symbiont of host cell PML body; disassembly by symbiont of host cell PML body during symbiotic interaction; disassembly by symbiont of host cell PML NB; disassembly by symbiont of host cell PML nuclear body
Parent terms: is a symbiont-mediated disruption of host cellular anatomical structure
